intermediate filament cytoskeleton (GO:0045111)
Rattus norvegicus, miEAA, GO Annotations indirect mature

microRNAs (13):
rno-let-7b-5p, rno-miR-185-5p, rno-miR-223-3p, rno-miR-382-5p, rno-miR-92a-3p, rno-miR-129-5p, rno-let-7d-3p, rno-let-7a-5p, rno-let-7c-5p, rno-miR-320-3p, rno-let-7i-5p, rno-miR-378a-5p, rno-miR-138-5p
